PMC2390552__F8
Homo sapiens, Harmonizome dataset PFOCR Pathway Figure Associations 2023

Analysis of Wnt signaling processes in ERK1MO and ERK2MO gene expression profiles (Pathway Figure Optical Character Recognition, )

Study: PMC2390552
Link: https://pfocr.wikipathways.org/figures/PMC2390552__F8.html
Set type: pathway

Genes (13):
APC, CDX4, CTNNB1, GATA2, GSC, NLK, OAT, RAC3, SOX17, SP6, WNT11, WNT2, WNT3
